microRNA: gga-miR-7477-5p
Species: Gallus gallus
Database: miRDB v6.0
Method: targets predicted by MirTarget, scored from 50 to 100; a score above 80 is most likely real

Predicted targets, score 80 to 90 (1):
NR2F1
